PMC7299312-pgen.1008601.s013.xlsx-Endo IV Down All treatments-Unnamed 4
Homo sapiens, Enrichr library Rummagene signatures

Study: PMC7299312
Set type: gene sets mined from supplementary tables of open-access papers
Resource: https://rummagene.com/

Labelled down (36):
PIK3R3, SLC7A11, FIGN, RCAN2, CCN2, CUL4B, SATB1, RAI14, GREM1, NQO1, WWC2, PLCB1, PRICKLE1, PTCHD4, DENND2A, DLC1, STRA6, ZMAT3, GBP2, VEGFA, HMGA2, GBP1, TSPYL2, ZNF483, CFAP44,
ITGA3, DNMBP, IER3, GBP3, KRT8, STC1, SOX6, LIMA1, MOXD1, MCM7, GDF15
